NONHSAG026808
Homo sapiens, miEAA, NPInter mature

microRNAs (2):
- hsa-miR-296-3p
- hsa-miR-744-3p
